# BIOCARTA_REELIN_PATHWAY

Organism: Homo sapiens
Source: MSigDB C2, Enrichment Map gene sets

Genes (7):
RELN FYN VLDLR LRP8 CDK5 CDK5R1 DAB1
